# leukocyte migration (GO:0050900)

Organism: Rattus norvegicus
Source: miEAA, GO Annotations indirect mature

microRNAs (7):
- rno-miR-144-3p
- rno-miR-150-5p
- rno-miR-203a-3p
- rno-miR-221-5p
- rno-miR-290
- rno-miR-342-3p
- rno-miR-344b-1-3p
